Organism: Homo sapiens
Source: DisGeNET, all sources
Class: Sign or Symptom

Score 0.1 to 0.3 (1):
COPD

Score below 0.1, mostly text-mined (72):
- CFTR (CF transmembrane conductance regulator)
- CRP (C-reactive protein)
- CHI3L1 (chitinase 3 like 1)
- SERPINA1 (serpin family A member 1)
- TNF (tumor necrosis factor)
- PLF (Pulmonary function)
- ADRB2 (adrenoceptor beta 2)
- COL4A5 (collagen type IV alpha 5 chain)
- EGF (epidermal growth factor)
- EGFR (epidermal growth factor receptor)
- GSTP1 (glutathione S-transferase pi 1)
- SLC2A10 (solute carrier family 2 member 10)
- SERPINA3 (serpin family A member 3)
- ACTG1 (actin gamma 1)
- ACTG2 (actin gamma 2, smooth muscle)
- AHR (aryl hydrocarbon receptor)
- ALB (albumin)
- BCHE (butyrylcholinesterase)
- BMP1 (bone morphogenetic protein 1)
- DST (dystonin)
- CD14 (CD14 molecule)
- CEACAM5 (CEA cell adhesion molecule 5)
- CEACAM3 (CEA cell adhesion molecule 3)
- CEACAM7 (CEA cell adhesion molecule 7)
- DLD (dihydrolipoamide dehydrogenase)
- ENG (endoglin)
- FGFR3 (fibroblast growth factor receptor 3)
- FLG (filaggrin)
- GJB2 (gap junction protein beta 2)
- GSTM1 (glutathione S-transferase mu 1)
- GSTM2 (glutathione S-transferase mu 2)
- HMOX1 (heme oxygenase 1)
- IGHMBP2 (immunoglobulin mu DNA binding protein 2)
- IL6 (interleukin 6)
- CXCL8 (C-X-C motif chemokine ligand 8)
- CXCR2 (C-X-C motif chemokine receptor 2)
- IL18 (interleukin 18)
- CXCL10 (C-X-C motif chemokine ligand 10)
- MBL2 (mannose binding lectin 2)
- MMP7 (matrix metallopeptidase 7)
- NDUFS4 (NADH:ubiquinone oxidoreductase subunit S4)
- OTC (ornithine transcarbamylase)
- PRCP (prolylcarboxypeptidase)
- PSG2 (pregnancy specific beta-1-glycoprotein 2)
- PTBP1 (polypyrimidine tract binding protein 1)
- REN (renin)
- SARS1 (seryl-tRNA synthetase 1)
- CCL2 (C-C motif chemokine ligand 2)
- SFTPD (surfactant protein D)
- TLR4 (toll like receptor 4)
- SCGB1A1 (secretoglobin family 1A member 1)
- VEGFA (vascular endothelial growth factor A)
- WASF1 (WASP family member 1)
- FHL5 (four and a half LIM domains 5)
- WASF2 (WASP family member 2)
- WDHD1 (WD repeat and HMG-box DNA binding protein 1)
- ACOT7 (acyl-CoA thioesterase 7)
- HPGDS (hematopoietic prostaglandin D synthase)
- MBL3P (mannose-binding lectin family member 3, pseudogene)
- GDAP1 (ganglioside induced differentiation associated protein 1)
- FEV (FEV transcription factor, ETS family member)
- PGPEP1 (pyroglutamyl-peptidase I)
- SARS2 (seryl-tRNA synthetase 2, mitochondrial)
- PTBP2 (polypyrimidine tract binding protein 2)
- CEP290 (centrosomal protein 290)
- PPP1R2C (PPP1R2 family member C)
- UCN3 (urocortin 3)
- ACTBL2 (actin beta like 2)
- POTEKP (POTE ankyrin domain family member K, pseudogene)
- POTEM (POTE ankyrin domain family member M)
- WASH6P (WASP family homolog 6, pseudogene)
- WASHC1 (WASH complex subunit 1)

Disease: Signs and Symptoms, Respiratory
UMLS: C0037090
